# Lactose Intolerance

Organism: Homo sapiens
Source: Harmonizome dataset DisGeNET Gene-Disease Associations
Set type: disease
Association: gene-disease associations curated from genetic association studies
Measurement: genetic association by data aggregation from genome-wide association and other genetic association studies

OMIM mapping confirmed by DO. [SN]. (Human Disease Ontology, DOID_10604)

Genes (11):
MCM6, DDX43, VDR, CASR, PGM3, MTOR, FUT2, ENG, GLB1, LCT, CSN2

Link: https://www.disgenet.org/browser/0/1/0/C0022951
